GO term: aminomuconate-semialdehyde dehydrogenase (NAD+) activity
Species: Sus scrofa
Database: Gene Ontology annotations
Description: Catalysis of the reaction: H2O + NAD+ + 2-aminomuconate semialdehyde = NADH + 2-amino-muconate.
Identifier: GO:0047102
Parent terms: is a aldehyde dehydrogenase (NAD+) activity
Aspect: molecular function
Evidence codes: IEA electronic annotation

Genes annotated directly (1):
- ALDH8A1 (aldehyde dehydrogenase 8 family member A1): enables, IEA
